# regulation of dopamine uptake involved in synaptic transmission

Organism: Homo sapiens
Source: Gene Ontology annotations
Aspect: biological process
Evidence codes: IC inferred by curator; IDA direct assay

Any process that modulates the frequency, rate or extent of the directed movement of the catecholamine neurotransmitter dopamine into a cell.

Genes annotated directly (5):
- DRD1 (dopamine receptor D1): involved in, IC PMID:8301582
- GDNF (glial cell derived neurotrophic factor): involved in, IDA PMID:8493557
- DRD2 (dopamine receptor D2): involved in, IC PMID:8301582
- TOR1A (torsin family 1 member A): involved in, IDA PMID:15505207
- DRD3 (dopamine receptor D3): involved in, IC PMID:8301582

Further genes annotated to more specific terms (3):
- DRD4 (dopamine receptor D4)
- RAB3B (RAB3B, member RAS oncogene family)
- SNCA (synuclein alpha)

Identifier: GO:0051584
Synonyms: regulation of dopamine import involved in synaptic transmission
Parent terms: is a regulation of neurotransmitter uptake
Regulates: regulates dopamine uptake involved in synaptic transmission
Child terms with annotated genes: negative regulation of dopamine uptake involved in synaptic transmission (1); positive regulation of dopamine uptake involved in synaptic transmission (3)
